Set: negative regulation of protein kinase activity
Species: Homo sapiens
Database: Harmonizome dataset GO Biological Process Annotations 2025
Description: Any process that stops, prevents, or reduces the frequency, rate or extent of protein kinase activity. (Gene Ontology, GO_0006469)
Link: http://amigo.geneontology.org/amigo/term/GO:0006469
Set type: biological process
Association: gene-biological process associations from curated gene annotations
Measurement: association by literature curation

Genes (61):
- REXO2 (RNA exonuclease 2)
- ADAR (adenosine deaminase RNA specific)
- THY1 (Thy-1 cell surface antigen)
- ADARB1 (adenosine deaminase RNA specific B1)
- CHORDC1 (cysteine and histidine rich domain containing 1)
- CDPF1 (cysteine rich DPF motif domain containing 1)
- LILRB4 (leukocyte immunoglobulin like receptor B4)
- CEACAM1 (CEA cell adhesion molecule 1)
- CEP85 (centrosomal protein 85)
- ITGB1BP1 (integrin subunit beta 1 binding protein 1)
- CORO1C (coronin 1C)
- ACP4 (acid phosphatase 4)
- PPIA (peptidylprolyl isomerase A)
- SLC8A1 (solute carrier family 8 member A1)
- PYCARD (PYD and CARD domain containing)
- PRKAG2 (protein kinase AMP-activated non-catalytic subunit gamma 2)
- CDKN1B (cyclin dependent kinase inhibitor 1B)
- TSC2 (TSC complex subunit 2)
- PPM1E (protein phosphatase, Mg2+/Mn2+ dependent 1E)
- AKT1S1 (AKT1 substrate 1)
- TRIB1 (tribbles pseudokinase 1)
- GSTP1 (glutathione S-transferase pi 1)
- HSPB1 (heat shock protein family B (small) member 1)
- DUSP3 (dual specificity phosphatase 3)
- GSKIP (GSK3B interacting protein)
- PTK6 (protein tyrosine kinase 6)
- RB1 (RB transcriptional corepressor 1)
- DUSP19 (dual specificity phosphatase 19)
- DBNDD2 (dysbindin domain containing 2)
- LRP5 (LDL receptor related protein 5)
- TRIB3 (tribbles pseudokinase 3)
- MACROH2A1 (macroH2A.1 histone)
- DAB2IP (DAB2 interacting protein)
- HYAL2 (hyaluronidase 2)
- TRIM27 (tripartite motif containing 27)
- PTPRC (protein tyrosine phosphatase receptor type C)
- TAF7 (TATA-box binding protein associated factor 7)
- MVP (major vault protein)
- PRKRIP1 (PRKR interacting protein 1)
- DNAJA3 (DnaJ heat shock protein family (Hsp40) member A3)
- GNAQ (G protein subunit alpha q)
- SLC8A3 (solute carrier family 8 member A3)
- PTPRT (protein tyrosine phosphatase receptor type T)
- YWHAG (tyrosine 3-monooxygenase/tryptophan 5-monooxygenase activation protein gamma)
- EPHA1 (EPH receptor A1)
- NPM1 (nucleophosmin 1)
- TRIB2 (tribbles pseudokinase 2)
- INPP5K (inositol polyphosphate-5-phosphatase K)
- SNCA (synuclein alpha)
- PKN2 (protein kinase N2)
- RTRAF (RNA transcription, translation and transport factor)
- CDKN1C (cyclin dependent kinase inhibitor 1C)
- DEPTOR (DEP domain containing MTOR interacting protein)
- LRP6 (LDL receptor related protein 6)
- WARS1 (tryptophanyl-tRNA synthetase 1)
- GADD45A (growth arrest and DNA damage inducible alpha)
- CDK5RAP3 (CDK5 regulatory subunit associated protein 3)
- PRKCH (protein kinase C eta)
- SRCIN1 (SRC kinase signaling inhibitor 1)
- CEP43 (centrosomal protein 43)
- TARBP2 (TARBP2 subunit of RISC loading complex)
